Organism: Homo sapiens
Source: Human Phenotype Ontology gene annotations

Genes with this phenotype in their diseases (1):
- GNPTAB (N-acetylglucosamine-1-phosphate transferase subunits alpha and beta): mucolipidosis type II (OMIM:252500)

Further genes annotated to more specific terms (1):
NFIX

Phenotype: Bullet-shaped phalanges of the hand
The presence of short and wide phalanges which taper distally ("bullet shaped").
Identifier: HP:0009769
Synonyms: Bullet-shaped hand bones; Bullet-shaped phalanges of the hands; Conical bullet-shaped distal ends of phalanges
Parent terms: is a Abnormal finger phalanx morphology
Child terms with annotated genes: Bullet-shaped middle phalanges of the hand (1)
